L-tyrosine catabolic process
Homo sapiens, Gene Ontology annotations

The chemical reactions and pathways resulting in the breakdown of L-tyrosine.

Identifier: GO:0006572
Synonyms: tyrosine breakdown; tyrosine catabolism; tyrosine degradation
Parent terms: is a amino acid catabolic process; is a aromatic amino acid catabolic process; is a proteinogenic amino acid catabolic process
Aspect: biological process
Evidence codes: IBA biological aspect of ancestor; IDA direct assay; IEA electronic annotation; IMP mutant phenotype; ISS sequence or structural similarity; TAS traceable author statement

Genes annotated directly (5):
- FAH (fumarylacetoacetate hydrolase): involved in, TAS PMID:9305902; IBA; IEA
- HGD (homogentisate 1,2-dioxygenase): involved in, IMP PMID:36555443; TAS PMID:8782815
- HPD (4-hydroxyphenylpyruvate dioxygenase): acts upstream of or within, IDA PMID:31537781 | involved in, TAS PMID:7851880; ISS; IBA; IEA
- IL4I1 (interleukin 4 induced 1): involved in, IDA PMID:17356132
- TAT (tyrosine aminotransferase): involved in, IDA PMID:7999802; IBA; IEA
